Organism: Homo sapiens
Source: Gene Ontology annotations
Aspect: biological process
Evidence codes: IBA biological aspect of ancestor; IDA direct assay; IEA electronic annotation

Genes annotated directly (3):
- GFRAL (GDNF family receptor alpha like): involved in, IDA PMID:28953886; IDA PMID:31535977; IDA PMID:35177851; IEA
- RET (ret proto-oncogene): involved in, IDA PMID:31535977
- GDF15 (growth differentiation factor 15): involved in, IDA PMID:28953886; IDA PMID:31535977; IDA PMID:35177851; IBA; 1 more

GO term: GDF15-GFRAL signaling pathway
The series of molecular signals initiated by GDF15 binding to GFRAL coreceptor, triggering RET autophosphorylation and activation, in response to stress.
Identifier: GO:0160144
Parent terms: is a cellular response to stress; is a glial cell-derived neurotrophic factor receptor signaling pathway
